intermediate vesicle of iSNSP
Drosophila melanogaster, Alliance of Genome Resources curated wild-type expression

One of the three iSNSP pouches at embryonic stage 12, located in a intermediate position. It has around 25 cells. At late stage 14, it has lost its epithelial structure and forms an elongated cluster that merges anteriorly, where the frontal ganglion will develop. The anterior part of the vesicle contributes to the frontal ganglion, whereas the posterior part gives rise to the hypocerebral ganglion.

Identifier: FBbt:00001073
Synonyms: intermediate pouch of iSNSP
Parent terms: is a invaginating stomatogastric nervous system precursor

Genes expressed here (1):
- ab (abrupt): (embryonic stage 17, in situ reporter) PMID:8575623; (embryonic stage 12, in situ reporter) PMID:8575623; 10 more
